Organism: Homo sapiens
Source: miEAA, GO Annotations indirect mature

microRNAs (31):
hsa-miR-100-5p, hsa-miR-101-3p, hsa-miR-1277-5p, hsa-miR-146b-3p, hsa-miR-155-5p, hsa-miR-16-5p, hsa-miR-190a-3p, hsa-miR-218-5p, hsa-miR-223-5p, hsa-miR-26b-5p, hsa-miR-30a-5p, hsa-miR-324-5p, hsa-miR-331-3p, hsa-miR-3689d, hsa-miR-377-5p, hsa-miR-455-3p, hsa-miR-499a-3p, hsa-miR-499b-3p, hsa-miR-5011-5p, hsa-miR-574-5p, hsa-miR-6086, hsa-miR-6499-3p, hsa-miR-6516-5p, hsa-miR-6779-3p, hsa-miR-6807-5p,
hsa-miR-6851-5p, hsa-miR-6867-5p, hsa-miR-7847-3p, hsa-miR-877-3p, hsa-miR-92a-3p, hsa-miR-99a-5p

microRNA set: arginine-tRNA ligase activity (GO:0004814)
